# Vascular smooth muscle cell(VSMC), Blood vessel

Organism: Homo sapiens
Source: CellMarker 2.0
Tissue: Blood vessel
Condition: normal

Marker genes (1):
- PDGFRβ: review (PMID 31806639)

Cell Ontology: CL:0000359
Papers: Tryptophan 2,3-Dioxygenase Expression Identified in Human Hepatocellular Carcinoma Cells and in Intratumoral Pericytes of Most Cancers. Cancer immunology research 2019 (PMID 31806639)
